Organism: Homo sapiens
Source: Rat Genome Database disease ontology annotations
Evidence codes: HEP high-throughput expression pattern; IAGP association of genotype and phenotype; IEP expression pattern; IMP mutant phenotype; ISO sequence orthology

Genes annotated directly (19):
- NAIP (NLR family apoptosis inhibitory protein): exacerbates, HEP PMID:31964418
- BAX (BCL2 associated X, apoptosis regulator): treatment, ISO PMID:27255231; ISO PMID:29324390
- GAPDH (glyceraldehyde-3-phosphate dehydrogenase): ISO PMID:26032618
- FADD (Fas associated via death domain): treatment, ISO PMID:27255231
- BCL2 (BCL2 apoptosis regulator): treatment, ISO PMID:27255231; ISO PMID:29324390
- KDR (kinase insert domain receptor): IEP PMID:33900414
- BIRC3 (baculoviral IAP repeat containing 3): exacerbates, HEP PMID:31964418
- MIR21 (microRNA 21): IEP PMID:25059666
- XRCC1 (X-ray repair cross complementing 1): susceptibility, IAGP PMID:18330515
- BST2 (bone marrow stromal cell antigen 2): ISO PMID:21565182
- BIRC5 (baculoviral IAP repeat containing 5): exacerbates, HEP PMID:31964418
- PTPRB (protein tyrosine phosphatase receptor type B): IEP PMID:33900414; IMP PMID:16923162
- FAS (Fas cell surface death receptor): treatment, ISO PMID:29324390
- ADAM3A (ADAM metallopeptidase domain 3A (pseudogene)): IAGP PMID:21138945
- FOXA1 (forkhead box A1): disease progression, IEP PMID:23510544
- VEGFA (vascular endothelial growth factor A): IEP PMID:33900414
- XRCC3 (X-ray repair cross complementing 3): susceptibility, IAGP PMID:18330515
- FASLG (Fas ligand): treatment, ISO PMID:29324390
- CASP3 (caspase 3): treatment, ISO PMID:29324390

Further genes annotated to more specific terms (12):
EEF2 LRRC32 MIR139 SUFU PRKCA BRIP1 NF1 NCAM1 ALX4 PDGFRA PAX3 CX3CR1

Disease: brain glioma
A brain cancer that has material basis in glial cells.
Identifier: DOID:0060108
Synonyms: Familial Glioma of Brain
Parent terms: is a brain cancer; is a high grade glioma
Child terms with annotated genes: brain glioblastoma multiforme (5); chordoid glioma (1); brain stem glioma (4); optic nerve glioma (3)
